# gastroesophageal cancer cell

Organism: Homo sapiens
Source: Harmonizome dataset TISSUES Curated Tissue Protein Expression Evidence Scores
Set type: tissue
Association: protein-tissue associations by integrating evidence from manual literature curation
Measurement: association by literature curation

Genes (48):
ADAT2, AGTPBP1, AIFM2, ANKRD19P, ARMC9, CAPN13, CARMIL1, CD38, CEP55, DSN1, EOGT, ESYT2, FGD5, FGF8, FZD1, FZD10, FZD2, FZD4, FZD5, FZD7, FZD9, GBP6, GON4L, GRB7, GSTA4,
HEPHL1, KIDINS220, KLC4, KRT78, LITAF, LRRC8E, LTA4H, MAPK6, MSRB3, NFASC, PCNX3, PHF19, RHOA, RTTN, SIRPB1, SRP72, STARD3, TCAIM, UIMC1, XPNPEP3, ZC3H14, ZNF517, ZNF766
